Organism: Xenopus laevis
Source: Gene Ontology annotations
Aspect: molecular function
Evidence codes: IEA electronic annotation

Genes annotated directly (1):
- tert.L: enables, IEA

GO term: telomerase RNA binding
Binding to the telomerase RNA template.
Identifier: GO:0070034
Parent terms: is a RNA binding
